Organism: Homo sapiens
Source: miEAA, miRPathDB GO Biological process mature

microRNAs (37):
- hsa-miR-138-5p
- hsa-miR-493-3p
- hsa-miR-135b-5p
- hsa-miR-448
- hsa-miR-182-5p
- hsa-miR-135a-5p
- hsa-miR-128-2-5p
- hsa-miR-184
- hsa-miR-99b-3p
- hsa-miR-9-5p
- hsa-miR-29a-3p
- hsa-miR-663a
- hsa-miR-19a-3p
- hsa-miR-29c-3p
- hsa-miR-3201
- hsa-miR-22-3p
- hsa-miR-223-3p
- hsa-miR-34a-5p
- hsa-miR-206
- hsa-miR-6132
- hsa-miR-429
- hsa-miR-126-3p
- hsa-miR-451a
- hsa-miR-224-5p
- hsa-miR-145-5p
- hsa-miR-133b
- hsa-miR-4791
- hsa-miR-6836-5p
- hsa-miR-21-5p
- hsa-miR-487a-3p
- hsa-miR-200b-3p
- hsa-miR-376c-3p
- hsa-miR-128-1-5p
- hsa-miR-200c-3p
- hsa-miR-1-3p
- hsa-miR-199a-5p
- hsa-miR-3677-3p

microRNA set: regulation of plasma membrane bounded cell projection organization
